# catalytic activity (part 2 of 2)

Organism: Homo sapiens
Source: Harmonizome dataset GO Molecular Function Annotations 2015
Set type: molecular function

Catalysis of a biochemical reaction at physiological temperatures. In biologically catalyzed reactions, the reactants are known as substrates, and the catalysts are naturally occurring macromolecular substances known as enzymes. Enzymes possess specific binding sites for substrates, and are usually composed wholly or largely of protein, but RNA that has catalytic activity (ribozyme) is often also regarded as enzymatic. (Gene Ontology, GO_0003824)

Genes, continued:
TRAF5 NLN PRDM11 DPH2 DUSP15 GNAS GNG8 STK17B GCLC PIGS RDH14 ATM CYP4F3 TRMT10C ACVR1 DCLRE1A GDPD2 AKR1D1 HERC2 PTRHD1 RDH8 APEX2 MIF DNASE2 PRDM13
LDHAL6A LCMT1 DUSP18 FDXACB1 CILP SCLY LONRF3 TEK GET3 TRIM24 NAMPT KCNH5 CASP14 MAN2A2 CYP3A43 ATP5ME SLC27A3 PRKAA2 ZSWIM2 MRM2 SNCA POLQ QPCT G6PC1 BCHE
POLG RHOU CYP4Z1 SQOR DDX51 KIAA1191 ZDHHC12 UGT2B7 FBXO7 MAP2K2 PTGES2 RPP30 LTAP1 MYLK2 ENPP5 ADAM9 PRSS57 GLYATL1 UBA7 HDC HGSNAT RAB33B ST8SIA2 PRSS50 LYN
PAM PSEN2 ZER1 MGAT5 KIF5B HPGD PTPN9 PSMC5 CRCP ROCK2 RAB34 VCP MED24 PGGT1B METTL2A B3GNT2 NCOA3 GATB PDE3A APOBEC3G ATP6V0D1 PGD TMEM59 TRIML1 ADAMTS18
DDX42 TMPRSS7 PRMT1 RAD1 KLK14 FANCL MSMO1 ATP1A2 PRDM1 ABCG4 ADAMTS16 COX7B CHKB NUDT14 CYB5R3 DUSP9 TUBB2A TYRO3 TRPM7 ATP6V1E2 PLCL1 CYP2B6 CAB39 CAPN2 COX7B2
HLTF TECRL GLYATL3 APIP VARS2 MTMR14 NDUFA9 KDM4D CASP3 POLE4 CA2 TYMP EEF1AKMT1 HELQ MTHFD1 ACADSB ZAP70 MTARC2 UQCRH MEPCE ABCA1 SKP2 F7 GZMM CFLAR
EYA1 PPIE NAGLU FBXL6 PDPK1 PSMC1 TRAF2 PRKAA1 ADPGK TALDO1 POLM ABHD5 BMP2 RAB4B RABL3 RND1 PHKB PDK2 RERG PHF2 MOGAT1 DROSHA RDH5 GEN1 PAFAH2
EXTL2 PAPOLA SIAH1 USP17L22 PTGIS CAPN14 ALKBH3 PARL PRDM15 GPT2 ABHD13 ATRX PYGB LONP1 CTRL TENT4A MARCHF4 UBA5 DUSP22 ABHD6 PRSS45P HS6ST2 SUPT7L CUL3 HMGCLL1
PIP SCCPDH GLDC FKBP1B CTBS PPME1 CASK PPIP5K2 UBR4 AKTIP MTMR7 FTH1 ATP8B4 GNAI2 ACCS CARM1 TRIM8 LYZL4 RFC2 TRMT13 DAPK2 CDKL1 LIPK TRIM27 SRD5A3
TRAF4 PCYOX1L GSTM4 ILKAP PNLIPRP3 POLR1C MBLAC2 NUDT16L1 ATP6V1F DPM1 GNA15 MRI1 CA5A UBR7 PLCB2 DDX41 RAB3C MGMT MYH3 PYGL NT5DC3 HYAL1 PSMD14 PRDX5 PUSL1
CLK4 CYP27C1 MGST1 UBE2H LCT HSPA6 SCD ACTC1 HSDL2 PRDM4 SAMHD1 METTL25B DUSP2 MIPEP SUZ12 NDUFS7 CHST14 DYNLT3 DSTYK NUDT5 PDE8A PDE6G BIRC6 PLK5 AZIN2
ACE2 APMAP NTMT1 PRIM1 B4GALT5 CASP7 RAB17 DHX40 NDUFAF5 ABHD15 PNKP MKRN3 DTYMK RNF14 LPCAT3 GALNT3 ARSJ PRKG2 MMAB RNF38 DAPK3 ACY1 GSTA5 UBE2A DLG1
ROCK1 NDUFA13 GM2A ATP2A3 ANG SSH1 MTRR GLT6D1 TRIM63 CRYM TRIM68 CHAT MAP2K1 CLCA1 TRIM13 HINT2 NEURL1B GNG3 SULT1E1 MANEA HACD3 NSUN4 ALG1L2 EXD3 SQLE
PLA2G12A PCYT1B UFC1 AK1 EPX SLU7 CRY1 AFG3L2 PRSS54 TAFAZZIN PAICS POLR1H BCAT2 FOLH1 NUDT16 PIK3C2G QTGAL PCYT1A ABCA13 ABCA7 MAP3K9 PSMC6 FBXO22 PTDSS2 FASTK
ARF4 NDUFA8 TRAPPC12 STK10 ADA COX6B2 FDPS PPIL6 MYO1D TLK1 TPK1 CAMKK2 NXN PORCN GAA NAGS CTSC WRN ACOX1 FBXO6 UBE2NL ENTPD3 FMO3 FASTKD3 MALT1
DNAH14 DNMT3A MYSM1 MT-ND4L PARP14 OAT DDX55 CWF19L2 FAM86B2 ARSK CHCHD4 LPO SRI DHFR2 RNF217 UGT1A9 ADAMTS1 PHOSPHO1 USP40 RNF111 ZDHHC19 ALDOB DAGLA NME9 SYNJ1
PGS1 PIK3C2B IDH3G DIP2B HS6ST3 EEF2 RNF41 TGM3 VAT1 RANBP2 DHX35 ADAD1 NAE1 HELB ZDHHC4 TYRP1 BCKDHA AKR1C4 DHRS12 UBE2W TRPM2 PRCP COASY CCL5 PTPMT1
MTMR6 MAP3K5 BACE1 HK3 ALG10B RTCA CBL HTRA4 GPN2 PLOD3 DDHD1 CDS1 GPI TUBA4A FBXO3 ALG10 CKMT2 SMYD4 TSSK6 MCAT METTL22 DDX20 ATP1B3 GAL3ST2 NDUFS4
ASB4 AAK1 LSS RABGEF1 BACE2 DYNC1I1 XPNPEP3 AZIN1 RAB9A ST8SIA1 PUS7 GNGT1 RPS6KB2 DUSP28 MEIOB NSMCE1 PIK3CB MOGS ATF2 PUS7L PRMT3 CCT8 CDC45 HACL2 CSNK2A3
NDUFAF7 P4HB NUDT10 PPIG TMPRSS9 HDAC7 CDYL PTPRC PTGDS IDI2 MAPK11 NRP2 FTO CDC25B ROR2 SERAC1 NOTUM SRC DDX47 METTL25 UGT1A3 NT5M DCTPP1 ENPP3 COX6B1
MAP4K5 HKDC1 EARS2 GSTO1 GALNT9 GALNT14 OGA COX8C CHKA HEMK2 FBXL14 NDUFV1 MMD2 PSMB5 SIAH2 INPP5K PTDSS1 NUDT1 DDR2 SIRT2 CTSE ERN2 CBR4 WNK2 STK17A
ADAM12 MID2 MYH15 HBS1L DNA2 IDO2 LANCL3 YES1 RNF220 ZDHHC23 BMX KIF19 TGDS PRKD3 IFIH1 ZDHHC8 FEM1B FKRP RPS6KA2 XPNPEP1 CDK19 ASTE1 CKM OTUB1 THEM4
INO80 CHRAC1 ALDH3B1 EDEM2 RNF180 TRIM38 PKN1 PADI2 ATIC NOA1 EPHA3 UBE2G2 PCBD2 PC RNF181 GNL3 HYAL3 ATG10 ABCD4 WDR82 CYP27B1 ST3GAL2 ACLY ADH1A TSSK3
TMPRSS13 POLL DUSP10 PPP1R3C HMGA2 ATL2 ATP5PD PRSS56 USP45 PRODH MAPK7 UBE2S HINT3 PPCDC DCLK3 DHRS9 RHBDL2 RUVBL2 PIGW RPP38 PLA2G3 SNRNP200 KIFC1 CCND1 RNF123
ATP9B STK25 PLA2G4A PAX2 PLK3 B3GALT5 PARS2 DERA CH25H DNTT B3GAT3 FXYD2 LARS2 DYRK2 KMT2B UGT1A1 NDUFA12 CIITA FBXO25 MYLK DUSP4 HECTD1 MARS2 KIF27 RAB5B
PGGHG COX6A2 RTN4IP1 KAT2B APEH USP32 RHBDD2 SUDS3 XRN1 PRPSAP2 EIF5 UGT2B28 CCND3 STK31 SREBF2 ME2 ETFBKMT HYAL4 ARL2 BRMS1L LIPA GNAI3 WSCD1 TBCC FBXL3
ACOT8 SMARCAD1 ASPH POLR3F FGFR4 LTA4H HGD MYH4 OGFOD2 GTPBP10 PPP2CA MAP4K1 TYK2 EIF2B1 PTPRO PLBD1 CROT PREPL ASPHD2 FGGY RBBP8 TADA2A CA12 ISG20L2 CMTR2
ENOSF1 GNAQ RNF126 SETD4 IDI1 PGM2 SMUG1 CYB5R4 PRKCB RNF212 RAB11B ADAM30 TBCK AICDA B3GNT5 RNF141 LOC100653061 DDX43 NDUFA6 TOPORS VRTN PDIA4 CNOT6L CHST9 KLKB1
RAB2B MBOAT2 ZDHHC7 EIF2B3 KCNH4 RAB40A CTRC G6PD PRKAG1 PUDP GPX3 TUT4 TNIP1 MST1L TREH HDAC5 ALDH18A1 ST3GAL3 MAP2K3 PIF1 USP48 POLR3D FKBP11 NEK10 NAT16
AK5 MGLL PLA2G4F BIRC8 SETD2 TM7SF2 CTDNEP1 GNA12 ACHE DPP10 ACCSL NOXRED1 ATP13A3 RPE ACO2 DEGS2 HUWE1 MMP12 GGTLC1 F8 AMY2B CTU1 GNPDA2 PRSS55 HK2
PRUNE2 SMYD5 AGPAT5 C1GALT1C1 ACER1 OGFOD1 ALDH3A1 USP51 AMZ1 PMVK UAP1 ATP5MG CHD5 FTCD CPB2 MMP2 OTUD5 MYCBP2 MRPL44 CHMP1A KDM5A RC3H1 ASNSD1 KAT2A PAK3
RPUSD2 TRMT10B PRDX4 TRMT1 MT-CYB DCLK2 POLR3C PLCH2 POLR1D PLPP3 KIF2A STYX ABL1 PDHB KYAT1 ACSS2 PRXL2B FKBP3 MTMR1 CYP7B1 LTF GAK RAD51B TDRD9 ENO2
PDGFRL ADH6 ADAMTS8 DNASE2B AEBP1 ASMT DYNC1I2 GCAT HHIPL1 RNF128 BCKDK POLR2E NUDT7 USP2 HACD1 PTPRZ1 PI4KA PSMC3 TARS2 AACS NDUFB3 SPG7 TTLL3 TREX2 NMNAT2
DHRS7 ECHDC2 PRSS33 STS PXDN ARFRP1 CDK8 MMP25 PEX6 RAD51C KIF25 NDUFB8 CYP4F11 PPA1 ALKBH2 CDK6 CYP2A13 PSMB2 LNPEP ARSB AKT2 NLRP11 KIF5C LYG2 DCP1A
FUT7 PPM1K LDHA WARS1 UGT3A2 ZRANB1 XRCC3 TRPT1 PLCG2 GTF2F1 COX5B SC5D PTPRR CDS2 PIP5K1C CCL3 TMPPE ATP6V1E1 NEK5 SAT1 PHGDH FBXO11 KATNB1 ADSS2 PAFAH1B2
TOP3A YARS2 CHD4 PCMTD1 SETMAR KLK15 PIGC NLGN1 ALDH6A1 CD38 GTF2H1 BPGM PDPR SULF2 HARBI1 TNKS2 EFL1 HAO1 NUDT9 TAMM41 SIK2 MT-ND1 FAM20C XRCC6 WDR4
ALKBH4 B3GALT1 ATXN3L RELN UQCRC2 TTK EXOSC1 BLK UBL4A CYBRD1 POP1 DNAH6 IMPDH2 KAT7 CASP12 CAPNS2 ATAD2B B3GNT7 KLK10 MPP2 VRK1 TPH2 PTPRT REN MAPK12
MRPL58 NDUFB9 ATG4B PLG HSD17B8 CDK17 PTPRK USP25 CCNB1 PPM1H PTPN5 ATP6V1C1 RNASE11 ALG8 ZDHHC14 ABHD3 SCP2 MDH2 POMK USP17L18 TPST2 OXR1 ERP27 POLE3 NDUFS3
CPS1 ZDHHC20 PAK6 TAF1L DNAH8 GNS MAPK13 ENPP6 SMYD1 NEU3 NEK7 HS3ST4 DDTL OAS3 USP17L13 CBLC DPY19L2 HAGHL FOXRED1 CYP2R1 ABCC10 TOP1MT EGLN2 TXNL1 ATP13A5
AK2 OARD1 TSEN15 ABHD8 TWF1 MINK1 OTUD4 PIK3R2 BUD23 PSMB6 LOXL1 ATP6V1A AZU1 GALK1 KAT5 KLC4 PCYOX1 EEF2KMT TARS3 PLCD1 ABCF1 ACSL5 FAP SPCS2 POLR3B
GSTM3 ABCF2 THNSL1 CTDSP1 PAN3 MYO19 RABGGTB TRIB3 UROC1 RSF1 HAT1 IP6K2 CPO CDK15 GAL3ST1 EXOG DQX1 KLC2 NPEPL1 PEAK1 SMPDL3B TGM2 ATG3 PMM2 PIK3CA
LATS1 CTDSPL2 PRSS27 FDXR BCOR SETD3 AGXT2 SIK3 DNAH11 NKIRAS1 GPX7 USP49 CEPT1 PPM1D DCAF1 DHTKD1 MSRB3 CTBP1 RAB2A NME1 RNMT RNASE3 ATP5F1C SPEG GLCE
STRADB MYO5B PIAS2 PRDX2 SHH GPAA1 TUBA1B GBA1 GPLD1 ABCA8 ATP5PB GTF2F2 PUS3 PPM1G GTPBP4 TRIM21 RAB19 ATP6V0E1 NMRK1 CHI3L1 KANSL1 RAD51D RFK CARD11 KYAT3
IPCEF1 LACTB TGS1 POP4 ATP2B4 STK38L ULK1 CPZ STAMBPL1 OMA1 APOBEC2 HS3ST5 MTG2 MAST1 DHDH CDC23 PARP11 ADK SIRT5 MAP3K21 HLCS PRKDC DPYSL5 CA3 OGDH
CLU CDKL3 CERK ARL8A RIPK1 OPLAH MANEAL ZC3H12D PTPRU DDX5 MYO9B STK36 DYRK3 TTLL4 LOXL2 MYO7B GTF3C4 LYG1 EML5 AGTPBP1 RAD54B CDK12 TAOK3 FBP2 PIGG
GALE ABHD17B FKBP9 GNB2 RNF19B ZC3HAV1 KIF3B IDNK BMP2K DDX4 EHD2 DDAH2 DCTN1 AKT3 CTDSPL AWAT1 GTPBP3 NKTR NUDT2 TGM4 CYP4F2 TAF6L SPTSSA KIF15 DYNC1H1
STEAP1 RNF213 ZDHHC1 ARF3 MIOX FEM1A TAB1 ALDOC AKR7A3 TGFBR3 DUSP5 PARP4 TRMT2A RAB3B NEIL2 TET1 ME1 PIK3R6 ABCC9 SPR HMBS G6PC3 MTMR10 USP37 LTC4S
GPX6 NAV2 TEX14 INPP5F MAP2K7 CTDP1 AK9 ERI1 TXNDC12 MBOAT1 FER SMPD4 BARD1 RAB43 SUPT3H EGR2 TYMS PSAT1 CAT ADPRM PLA2G12B INSR PRDM8 HR MDP1
PSTK NPTN SOAT1 PREP SULT1C3 CHFR KLK3 EDEM3 DYNLT2 MACF1 MMP24 GLRX2 BMPR1A PPAT DDX23 SRXN1 PTPN11 TUT1 PRSS16 PCK1 CTSW ADAMTS15 NPR1 BAP1 WEE1
PLCXD2 DGCR8 RNF8 CHST12 MARCHF6 RRAS2 METAP2 NUDT13 ST6GAL2 CSK ATP4A PANK3 PTGES3 NHLRC1 NME3 HS2ST1 ELOVL6 BCAT1 PEX1 GALNT12 NEK2 DNAH1 EHMT2 DECR2 POLR1A
FECH DDX39B RPAP1 ECI1 CPT1A MYO16 REXO2 CD101 MST1R UGT1A5 ABCC4 IAH1 MARCHF9 ZDHHC3 LMTK2 AOX1 ACP3 DDX59 PRDX3 THSD4 MYH2 FBP1 MYORG ECSIT TRIM11
FNTA CCDC126 F13A1 ACOT4 SLK GDA PHKA2 NANP CAPN8 TPGS1 GK5 CPA1 NOX4 AMDHD2 STYXL2 RAB32 EHMT1 NDUFB5 SMARCAL1 BTK GUCY1A2 GALNT10 PTRH1 GOT2 CES3
CNOT8 TK1 ATP6AP1L UGT1A6 TMPRSS3 MMP1 TARS1 GLRX HMGCL EFNA4 FKTN SMPD3 TNNT3 AOPEP CERS3 RIGI MOCOS DDX60L FASN HEPH TDRD12 EEFSEC RAB6C PLA2G2D ABCB10
AGO1 THG1L USP17L20 EFNA3 SLC25A42 FPGS RSAD2 PIP5K1A PDXK CPSF3 PYGM TENT4B CHI3L2 VHL POLD1 CDK18 FBXL15 TFB1M PTGS1 GADL1 RDH13 CSNK1G2 ABHD11 STYK1 AKR1C1
EIF5B ST6GALNAC6 DIPK1C DHX38 MECR ART1 LPL CARS1 ENTPD8 RALB HPRT1 TRIM62 ATP7B XDH KIF3C NTHL1 MBTPS2 EXO1 SAT2 PRSS35 PARP16 LCTL CYP11B2 GNAZ NT5C3A
ADCY6 KLK8 GNA14 AKR1E2 VWA8 CYP51A1 YDJC IRF4 HP GFPT2 EXOSC7 AADACL4 RAB13 DNM2 MVK GCNT2 CSF1R CXXC1 USP17L4 ZBED1 DUSP26 TUBB1 B3GALT6 ILK DHFR
ACAT1 POMGNT2 ALPK2 IYD DNASE1L3 UBE2E3 POMT1 GTF2H3 TPH1 GNMT SATL1 TOP2A CYBB AGA ALG12 VKORC1 SETD7 DNM1 GBP6 RAD9A HMOX1 HPR TUBD1 CHST3 UROS
DHRS13 EXOSC9 ERCC6 PFAS TRMT112 RAB5C TATDN2 RNF34 MAPK6 PRSS22 ASTL DGKQ NAA60 LCK RNPEPL1 HS3ST3A1 MYH6 SARS2 PLA2G15 TLL1 AMD1 USP28 SETD9 PTER NT5C3B
CLP1 GNAL BLMH POLR2C HARS2 PRSS3 GOLT1A DIS3 RIOX2 PDHA2 KIF13A CMA1 DYNLRB1 CRLS1 PLPPR3 PIGN MCRS1 SPOUT1 PLD5 TMX3 PFKP PARP3 TRIM28 CTPS2 LYZ
ELOVL7 ABCE1 BRAF RAB30 ABCD1 ATG7 RNF130 PARG ALOX5 OVGP1 AOC3 MYLIP P4HTM GGT5 NAGA TPSG1 GFOD1 CAPN6 RET BDH2 USP54 UBE2Q1 MBTPS1 RIMKLB PTPN14
MGST2 CYLD ALOX12 SPAG1 RHOG AKT1 CGAS MBLAC1 PGAP1 ACOT11 KIF13B FIG4 PTPN23 GPD2 PDZRN3 PPP4R1 TLL2 KCNH1 AKAP13 EP300 HTATIP2 RNASEH2B MARCHF2 VCAM1 UBE3B
NSUN2 PSMA7 STAB2 MTMR2 MAP2K6 GGCT CAPN5 AASS PIGZ PGAM5 ABCB5 PPM1M PIGA PDK3 THUMPD2 PTPN12 HSD17B6 PLA2G10 RBBP6 CDK13 VCPKMT SUV39H1 DDB2 PSEN1 RPE65
PFKFB3 CHD9 TNK1 STK39 NAPRT PLCB1 DGKI SH3RF1 HIPK1 OSGEP MYL3 CNTLN IRAK3 PIGM ISG20 GALNT1 RAB40AL POLR1G SDR16C5 B3GLCT GNG10 HSD17B4 PRDM9 P3H2 CMTR1
RNASE1 TAF5 IFI30 CDC7 UGGT2 AADAC CHST6 HHIPL2 METTL13 EXT1 INPP4B UBE3C CPT2 TAPBP PDE4C TRMT5 BIRC7 PLD1 RAD50 PTPDC1 AMPD1 GAL3ST3 SSH3 GALT DSE
F9 NAPEPLD AGPAT1 EIF4A1 NEURL1 PMS2 FBXW11 NPEPPS GALNT7 PNPLA7 TXK PLPP1 NMT1 EYA2 ADCY10 MTM1 PTPN13 CTSV DCTD USP10 ADCY7 SENP1 AIFM2 KDR MMP27
GFPT1 CHST7 MASP2 PXDNL NDUFC2 RNASE2 B3GALNT2 TNKS SGPP2 PLCE1 ALAD TPI1 AZGP1 DDOST POLB PAMR1 ELOVL2 TXNRD1 TYW3 KMT2E RAC2 PLA2G2F GIMAP7 XRN2 ST8SIA4
CHUK TRIM4 CHSY3 STK33 NPR2 MBOAT7 CMBL SIRT7 KIF2C KDM1A RBPJ PPM1A IGHMBP2 RIOX1 ACOT2 PRSS38 QRSL1 PRDM5 MOXD1 NDUFS1 MCCC1 FES AKR7A2 USP34 ASB2
ETNPPL EEF1A1 FEN1 DTL POLE2 EXOSC3 BHMT2 TUBA3E UROD B4GALT1 UXS1 SI EPB42 ABCA3 CDC42BPA RNF149 MMAA PNCK PJA2 ATG12 ACSF2 TAF10 DDX31 GART CAPN1
ELP4 MUSK NAXE DCLK1 TMPRSS12 SMARCA4 TOP1 CRY2 ASMTL CDK9 KMT5A NAA20 NTAN1 UQCRC1 HDHD3 FAM76B ATP5PO CHURC1-FNTB DAGLB BLVRA IBA57 NUDT12 ABCB8 PUS10 OXCT2
ADAMTS19 HSD3B1 PRKD2 SDHC NOX5 ADH4 MMP10 ELANE LRRC47 PPP3CC CLK2 NEK4 PRKAG3 ABHD1 DTD2 CDC25C REXO1 CPOX PDIA2 ATP5MF CERKL ABCC12 GNAO1 PIGB CASP4
ARF1 MAPK1 HSPA8 GUCY2D CDC42BPB DECR1 RBBP5 RNF182 PPM1B GATM TSEN2 NTRK1 FGFR3 TST FCSK DHRS7B PLA1A POLD3 ENDOG HPSE MT-ND2 DDX56 GLS MYO18A DHRS7C
SMPD2 DPP4 GDE1 ZBP1 KCTD13 CHD3 ADAMTS7 LYZL6 TESK1 SGPP1 TUFM METTL16 EPHB6 PTPRN EXOSC5 ICMT GLT8D2 COQ5 KDM3B HFM1 AMPD2 AADACL3 TRIM17 ARSG KIF16B
TPO EXO5 MAN1A1 GNE PRSS21 UBE3A RAB12 COA6 ECE1 ACSBG1 GDPD3 ZFP91 PNMT UGT1A7 USP17L7 DNALI1 YKT6 NEK1 RING1 MYO10 RTCB SYN3 PLAT MCM6 OXCT1
INTS11 IVD CYP1B1 PNPLA5 PTPN4 OPA1 SPHK2 ACSM4 CBLL1 DOLK PIM1 CDK16 CREBBP CSGALNACT1 IKBKE PRKAB1 POC1B-GALNT4 TTBK1 USP27X GSTA2 DHRS2 GNG5 CLOCK FLT1 FTSJ1
KIF1A SBK3 PTPN1 MDH1 FXN RAB6B ZDHHC5 OGFOD3 PON2 ADAMTS3 HYI UGT2B15 ATP8B2 NEK9 MVD GSS GALNT6 GBP1 CELA2B DOHH FKBPL NEURL3 AEN ERCC8 EPHA4
TRUB2 PRP4K ESD NNMT MARK4 MTMR3 USP11 LIPH NT5C PARK7 SPTLC1 KMO XYLT2 GGH RNF144B MTHFD2 LIAS EXD1 OGT PAPOLG SEPHS2 B3GNT9 PRKCG LYPLA1 CDK4
FARS2 NAA50 ABHD10 RNF144A SLC3A2 KNDC1 ACIN1 SRCAP GBP5 GSK3B CHEK2 UBR2 XXYLT1 SDR9C7 AHCYL1 ADAMTSL3 NMNAT3 PISD CNOT1 DHPS ABHD16A DNAH3 TAF1 TRMT10A HDAC1
JOSD1 PDSS2 PIGQ BBOX1 PIKFYVE DCLRE1B H6PD DHODH CAMK2A MAP3K7 POLR2K CNDP1 ATG4D MAPK15 TOR3A MAP3K11 BCR GRK4 ATP8A1 KLK11 SRR PPT1 MYO15A RTEL1 SOX9
PAPOLB RABGGTA ERN1 ADAM7 B4GALT3 ZDHHC6 NDUFA1 NME4 MGAT3 CAPN12 TRIM32 LANCL1 SFRP1 XYLT1 TDG TRIM56 PRSS8 DNASE1L1 EIF2AK2 SYN2 ABCC2 GAL3ST4 NLGN3 MTG1 PGK2
UBE2L6 DDX54 PGAM2 SETD1A TRABD2B DBH AMY2A NEDD4L ELOVL4 MT-CO3 GK2 RAP1B TCIRG1 KL ABCA6 PDGFRA RAB8A RNF114 SMS FAAH2 HSD3B7 COQ3 E4F1 RIMKLA CYP39A1
RFFL ADAM32 LSG1 CYP2F1 HSD17B3 ALDH9A1 MDH1B DDI2 CYP2D6 GSK3A TRIM25 PGA5 METTL3 INPPL1 DDX49 ODR4 STK32B UBE2Z SPPL3 KCNH2 ABCA12 DZIP3 CRYZ ACOX3 ECHDC3
ACER2 DUOX2 RHOT1 CNOT2 PCSK2 GLYCTK SOD1 HAO2 PLPPR5 REXO4 METTL14 RAP1A CYB5R2 PPP3CB PSMA3 ATP6V1G2 PDHX NACC2 PPP1R3B USP17L11 MAP3K14 HMOX2 SPPL2B MFN1 DALRD3
PDP1 CHEK1 MUTYH GAD2 D2HGDH PLPP2 BUB1 ADAM15 NADK2 WNK4 RASD1 AOAH CFTR CHST8 TFB2M TTC3 HINT1 FADS2 DPYSL4 HAAO CRIM1 SMC1A EIF2AK4 LIPN USP50
CAPN7 LTBP1 MMP7 GPAT3 FUT4 RPS6KA3 MMP13 DUS1L PDE1A DMC1 GGT6 GBE1 F12 PTPRS METTL21A MPG HIPK2 PSPH FBL DGKA DHCR7 RAB35 KDM5B UBOX5 SYK
FOXRED2 EBPL MPST THOP1 ACOXL ATL3 MDN1 HPDL HM13 TAF2 AKR1B15 NDUFAF6 TMPRSS15 NDUFB1 ALPI KHK GBP4 NKIRAS2 MYO1B KIF11 MT-ATP6 NAALAD2 OLA1 ARG2 ABHD14B
ZDHHC22 PDZRN4 DNMT1 HDAC2 PXK PAK4 CAMK1G LRAT UHRF2 CHST15 GGTLC2 TRMU IDS PGAM1 ATP6V0A1 GALNT2 NIT2 MAPDA SARS1 RPS6KB1 CHID1 FUCA2 RAB33A TRAIP ALAS1
DPYSL3 HS3ST1 CLPX CDYL2 ABCA4 STEAP1B UGT2B4 AK7 SPHK1 CHD7 DMPK EED KCNH3 ATP1A4 DYRK1B STKLD1 GXYLT1 RPP40 ACVR2B DDX39A PTGES MGAT4A BPNT1 ERBB3 CYP24A1
KAT8 RFC1 CA4 SUGCT FPGT SETDB1 APH1B CA8 LPCAT1 NAGK OLFM4 FAR2 CARS2 SGK1 ADAM18 DHX15 GGT7 KLK9 TIMM50 FAM111A SNX15 GLUL CA9 AASDHPPT TMT1B
LGALS13 MMP9 PDE9A RAB23 DHX33 PTS PAOX HADHB CPD RAB22A ACADVL HADHA GALNT17 CDK5RAP1 LIMK1 MAPK10 ALOX15B CREG1 DGAT2L6 PPM1L ACSL1 IRF2BP1 GZMH SENP5 UBIAD1
SCPEP1 MAOA XRCC5 RAB39A GLS2 CYB5R5 ADAM11 CELA2A RAG1 NRDC SCYL3 BRCA1 NOS3 PDE2A RNF112 LONP2 CES1 RAB24 DGKB PITRM1 ABHD2 TRMT44 CANT1 CCNO CHRM1
DNPEP UGT1A8 OSTC RYK GLYATL2 DPEP1 GALM ERP29 GARS1 ATP6V1C2 ABCA10 PPID DHDDS MTMR4 PCCB MYO9A DUS4L STK40 GPD1 USP17L3 JARID2 PCSK4 VCPIP1 SAE1 FBXO24
C1RL CYP8B1 ERCC1 AKR1A1 APOBEC3F ADCK1 SRMS FUT6 EYA4 LPIN3 FGFR2 ABHD16B DMGDH TET2 FN3K POMGNT1 ATP9A NPL DDX21 PARP1 ATP1B1 FBXO9 CDC25A SQSTM1 LDHD
NQO1 TDP1 DNM3 RNF5 CHRM5 BLM PTGS2 EGLN3 POLD4 DYNLRB2 NUDT19 CPPED1 ANXA1 PDCD6 CHRM3 ACO1 PARP6 LIPT2 PSMC4 GBA3 ARSH AADACL2 TXNRD2 CERS1 BCDIN3D
ATP2C1 ADH1B PTK6 RNASE8 ATP23 NEU4 RFNG ACOT7 VPS4B NIF3L1 CPXM2 UBE2O RDH16 METTL18 COX4I2 MYO3A HEXD RNF170 ATP6V0A2 TIPARP EPHA5 PTPRN2 GDPD5 CYP1A1 CDK2
IDH2 TNK2 SGK2 COQ8A PGA4 DPM2 HTRA2 RBCK1 ATP6V1B2 MPP3 MARK1 MT-ND3 XYLB COMTD1 PPTC7 CAPN9 DIRAS3 KMT5B TTLL9 UBLCP1 GUK1 OTULIN SCRN2 DHX30 MTHFD1L
HGF PHF8 DUSP1 RNF40 PDE12 FKBP10 UBR3 POFUT4 PTPRA UBE2D3 P4HA2 ZMPSTE24 SKIC2 PCSK1 GALNTL6 TARBP1 KMT2A PSMB4 NDST4 SUV39H2 CTBP2 LIPE PDXP JOSD2 NUDT6
ST6GALNAC4 UGT3A1 GNPTAB ENTPD6 PIGO GUSB TGM5 PLOD1 TMLHE GALNT11 HSD11B1L ATP6V0C IL4I1 MSRA AIMP1 DUSP3 LPCAT4 ATP8B1 BST1 STK32A RAB39B CCL8 GALNT5 INPP1 ATP4B
NAT2 P4HA1 ADAMTSL4 CYP3A4 FRRS1 RNASEL ARSL CCNH UBE2U N4BP2 RGN AGPAT4 PSMB8 DTD1 LARGE2 PEMT CYP2E1 NAA11 STK16 HAGH MYO6 AVP PLA2G4D KLHL13 MID1
MNAT1 WWOX RHBDF2 ABCA9 BPHL MTHFR EME2 PRKG1 MOGAT2 COX7A2L RPS6KA4 PRKAB2 NAXD UCHL5 FAH ZDHHC18 ABCB7 TPSAB1 PTPN6 JMJD1C USP17L21 MGRN1 ZC3H12B PTPN22 ALKBH8
DNAJC27 IMMP2L ADAMTS12 MYH1 PAPPA2 EIF2AK1 AADAT LPGAT1 PSMA5 CYP2A7 TRMT2B MAP3K12 RARS1 CYP4V2 NOS2 CASP8 ST6GALNAC2 CSNK1G1 PDE6A HEXA UCHL3 AURKC RDH11 PPM1N NDUFA3
MAPKAPK5 ABCC6 PSMA1 TRMT61B OTUD6B ACAD9 ADAD2 GPN3 LIPM SCYL1 RNF31 FAHD1 AURKB AOC2 ABHD17C PJA1 NUDT11 CYP27A1 BRSK2 TUBG1 GCK HPGDS RHOQ RPS3 WDSUB1
RUVBL1 TAOK2 MMP28 LARS1 PTPN20 ITPKB GAMT RABL2A CYP2C9 NNT EPHB2 RAN NFX1 FMO2 GNAT3 STK4 DYNLL1 B4GALT7 TOR1B PRIM2 METTL15 TMX4 ATL1 C1GALT1 CFB
AK8 ADCY1 RECQL5 UFSP1 GLUD2 FAM86C1P PSMB3 ALG5 DBR1 ELOVL1 MRM1 MST1 TRIB1 CTSF EZH2 RAC3 GNAI1 GMPR SEPTIN5 HASPIN KSR2 HYKK SERHL2 ALDH7A1 PLPP7
STEAP3 PPM1E TMPRSS11F PDE4B ACSF3 DLGAP5 G6PC2 FMO4 BMPR2 PLAAT3 P4HA3 ALDH2 OTUD6A B4GALNT2 UGT2B17 DHRS11 PINK1 MX2 ELP3 ATP2A2 GNL2 CYP20A1 TMPRSS5 EIF2B2 RAB29
DIMT1 SEPSECS GYS1 SULT2B1 CAPN3 MPPED1 HS3ST2 CAMKK1 CHD1L DGKH PDK4 TYW2 PRDM12 NADSYN1 DHX58 MPND BRSK1 GPX2 TRIM23 CGN NDUFA10 ARHGDIB ADAT1 ARF6 CTH
ALOX15 ALDH1B1 PRTFDC1 TBXAS1 ATE1 TASP1 PRDM2 COX15 UCK1 KLK12 CPT1C CAPNS1 ALPL AGMAT CYP26C1 FBH1 PLA2G4C MOCS3 NQO2 CPN1 PLA2G6 ATP13A4 UBE2L3 CPA2 EPHX1
ADCK5

Link: http://amigo.geneontology.org/amigo/term/GO:0003824
